Organism: Homo sapiens
Source: Harmonizome dataset GeneSigDB Published Gene Signatures
Set type: PubMedID
Association: gene-PubMedID associations by PubMedID of publication reporting gene signature
Measurement: association by data aggregation

Genes (503):
HAS2, CYP1B1, SATB2, RBM14, BHLHE41, QPCT, SH2D1B, GBP1, IGF2BP3, SERINC4, LAIR2, RAB27B, PDE7B, CP, VSIG4, CD36, CYP26A1, SEPTIN9, RNF144B, RGS13, FAM169A, BTG1, TWIST1, PTGS2, FABP4,
TNC, CTNND2, SATB1, IGSF3, ADAMTS2, CHGB, ANKRD20A1, MLC1, XCL1, PITPNC1, BIK, EPB41, PERP, FNIP1, SNX20, CHST11, IL18RAP, ABCA6, MYO1B, FGF7, HCAR3, MCTP1, DNAJC3, ZCCHC7, LRRC8D,
MMP1, POLR2J2, HLA-DQA1, PLOD2, TDRD6, PPM1L, PEG10, COPA, COL1A1, CENPV, CBLB, SLC1A2, PIK3C2A, PDCD1LG2, TPRG1, S100A12, TMSB15A, LRRK1, SYCP2, IL1B, BBS12, IFIT2, APOD, MIR147B, CCL20,
EML4, PDE4B, TRAV12-2, TCIM, NAMPT, FBLN1, IRAK3, IKZF1, VANGL2, PRAME, POSTN, SPIN4, NRN1, PRSS21, NUCKS1, B4GALT5, CCL24, PSPH, HOXA10, CYB5R2, ERAP2, ARMH1, COL4A3, PLCL1, GPR137B,
MAL, EIF1AY, CELF2, DHX9, AKR1C3, RETREG1, CD22, ETV1, EIF4G3, CORO2A, MMP12, JAK2, IGLV9-49, MALAT1, ITIH3, DPP4, CASP5, ADH1B, F13A1, LYVE1, SESN3, FLT4, GSDME, TRAV13-1, NFASC,
CRACDL, WSB1, TECPR1, CHN2, SAMHD1, SOX8, PDGFD, CD200, SERPINA3, VCAN, FOXO1, H3C12, ACSL4, CA8, SFRP4, TENT5C, ABCB1, CD84, CHIT1, HOMER2, HINT3, DEFA3, ASCL1, SOWAHC, HSF5,
PGBD5, XIST, GTSF1, KLF4, KCNE4, E2F7, PIP5K1B, KDM4C, LPL, TSHZ2, CDK17, CD226, IGKV1D-8, TNFRSF17, RORA, SLC47A1, SERPINE2, MATN2, ATP8A1, ANKRD55, CYP27B1, SPRED1, SLC39A8, ACOD1, ADGRE1,
CLEC4G, PTPN13, TRMT13, PMCH, FAIM2, SIK3, LRRC15, POLQ, HPS3, MEST, LIPG, RSAD2, ELAPOR1, ZBP1, RAI2, JMJD1C, SDC1, GLMN, IGF1, CD209, ANKS1B, FNDC1, TAF9B, BCL11B, RAB2A,
SCARA5, PARM1, STEAP4, TPR, HLA-DPB2, SLC1A1, PTGIS, SIRPB1, IFIT1, HTRA4, DPT, PUDP, FBN2, SULT1C2, PNOC, ELL2, IL1RN, CALHM6, PLEKHA5, SELE, TMEM150C, TEKT4, MAF, NT5DC4, ARL17A,
SCYL2, ARID5B, DCN, IGFL2, FGFBP2, BACH2, BCL2L14, STRBP, MS4A7, MME, RASSF6, IL1R2, MSI2, MBNL1, ASPN, DNASE1L3, ALPK2, PELI1, H2AC8, PTPN12, GREM1, CCND2, MAD1L1, CCN2, CPD,
HS3ST2, FRMD3, ATXN1, CCR10, APOL4, XKR4, HLA-DQB1, FPR2, LAMP5, CR2, RHEX, SLC40A1, RNF157, FCGR1A, CXCL11, OSBPL6, GPNMB, FOSB, AFF3, EPAS1, FCAMR, THBS1, CD96, CEMIP, CCL17,
ZBED2, FPR3, CDK5R1, KLRC1, GPRIN3, FOS, EPB41L3, EPHB1, CDC42SE2, GBP4, SLC16A14, OSMR, VPREB3, CYTH1, GM2A, POU2AF3, MED13L, CCL8, FGFR2, KCNJ2, LHFPL6, TRAV12-1, CCL13, SPAG4, CLEC7A,
H2BC10, PGM2L1, ABTB3, MLF1, FCRL5, NELL2, IL18R1, MT1M, IGHD, AXL, FCER2, RDH10, ANKRD36B, GNA14, MYBL1, FMO2, CLC, NPTN, TNFRSF11B, CRLF3, PIK3AP1, AHSA2P, WWOX, GNA13, DYRK2,
P2RY12, LRRK2, SRPX, SGPP2, FYB1, RBM47, DDX3Y, TNFRSF8, TMEM131L, ETNK1, PCDHAC2, CPA5, RADX, IGF2, RPS4Y1, MAML2, KLRD1, TMEM163, IL13RA2, ADCY1, ARHGEF7, SCARA3, BANK1, FAM30A, CD163,
KDM5D, TFRC, NIBAN3, DLEU2, MACROD2, KANSL1, GSTT1, CILP, CCDC74A, PLA2G2A, EGFL6, CCL26, STEAP1, SSH2, CD69, NLRP2, COBLL1, IL21, NFIB, CLIC6, PDK4, SMIM43, PDE4D, COMP, TNFSF8,
IL12RB2, BEX2, TXNDC11, FGF13, MARCHF1, TRAF3IP3, HNRNPU, IFI44L, S100B, TNFAIP6, LEF1, SUCNR1, CPA3, CD160, SPP1, CD1B, TP63, ADGRG2, GNG4, HPGDS, LTF, ERLIN1, USP9Y, ZNF609, CLEC4M,
IGLV3-25, PLXDC1, CD1E, SCN3A, ACKR3, ME1, AQP9, AMFR, CCSER2, PTCH1, ORM1, CTNNA1, SFRP2, ID4, SIGLEC1, UCHL1, MCTP2, KCNK1, ATRX, KCNN3, FOXP2, HLA-DRB4, H2BC8, CHRDL1, VNN1,
SCD, TNFSF11, ANKRD22, EFNA5, ATP1B1, B3GNT5, TXLNGY, LBP, TBC1D8, RBPMS, FAM107B, AICDA, NOVA1, ESYT2, TXK, RGS4, CD5L, TTN, TANC2, ADD2, BEND4, DSP, SCML4, S100A8, LYZ,
EFEMP1, IGKJ5, GALNT14, HOXA1, POMZP3, SPINK2, DAAM1, NMU, DMD, LDLRAD4, FCGR3B, MFAP5, COCH, CCR2, MPO, ALOX15B, KLRB1, FCF1, PLIN1, PILRA, CDO1, CRNDE, TLR8, ICOS, ETV6,
MS4A1, C5orf34, CCL22, GLDN, PDPN, RCAN2, CA2, PIAS1, TCL1A, IL6, NTS, LIF, KLHL14, CES1, PTPRN2, GPR84, NEAT1, FCRLA, NTRK2, TMT1B, GPR174, SMAD4, IL6ST, FCRL2, ADAM12,
SMC3, FZD3, UBE2H

Set: 17284527-TableS1
Study: PMID:17284527
Link: http://genesigdb.org/genesigdb/signaturedetail.jsp?signatureId=17284527-TableS1
